Organism: Caenorhabditis elegans
Source: Gene Ontology annotations
Aspect: molecular function
Evidence codes: IBA biological aspect of ancestor; IEA electronic annotation; IMP mutant phenotype

Genes annotated directly (1):
- mmcm-1: enables, IMP PMID:16843692; IEA; IBA

GO term: methylmalonyl-CoA mutase activity
Catalysis of the reaction: (R)-methylmalonyl-CoA = succinyl-CoA.
Identifier: GO:0004494
Parent terms: is a intramolecular transferase activity
